Cell type: early Megakaryocyte, bone marrow
Species: Homo sapiens
Database: Human Reference Atlas ASCT+B tables
Located in: Bone marrow
Organ: bone marrow

Gene markers (5):
- CAVIN2 (caveolae associated protein 2)
- PDLIM1 (PDZ and LIM domain 1)
- FCER1A (Fc epsilon receptor Ia)
- GATA2 (GATA binding protein 2)
- PLEK (pleckstrin)

Protein markers (5):
- CD32lo
- CD41lo
- CD42b+
- CD61+
- CXCL4+
